Organism: Saccharomyces cerevisiae
Source: YeastEnrichr library GO Cellular Component 2018
Set type: genes annotated to a Gene Ontology cellular component

Genes (35):
AFG3, AIM24, CIR2, COA1, COA3, COQ2, COX18, FMP25, FMP30, MIA40, MIC10, MIC12, MIC19, MIC26, MIC27, MIC60, MIR1, MPC1, MPC2, MPC3, MRX19, PET100, PET122, PET191, PIC2,
PNT1, PSD1, QRI5, RCF1, RCF2, TIM17, TIM23, TPC1, YME2, YTA12

Gene list: integral component of mitochondrial inner membrane (GO:0031305)
